CD164
Homo sapiens, miEAA, NPInter mature

microRNAs (298):
hsa-miR-346, hsa-miR-130b-3p, hsa-miR-147a, hsa-miR-4320, hsa-miR-181b-3p, hsa-miR-30b-3p, hsa-miR-3169, hsa-miR-520b-3p, hsa-miR-593-3p, hsa-miR-520g-3p, hsa-miR-6893-3p, hsa-miR-376b-3p, hsa-miR-186-3p, hsa-miR-3666, hsa-miR-30c-1-3p, hsa-miR-603, hsa-miR-2052, hsa-miR-520a-5p, hsa-miR-372-3p, hsa-miR-136-3p, hsa-miR-4291, hsa-miR-4272, hsa-miR-494-3p, hsa-miR-27b-3p, hsa-miR-1224-3p,
hsa-miR-548v, hsa-miR-512-3p, hsa-miR-298, hsa-miR-493-3p, hsa-miR-296-3p, hsa-miR-1208, hsa-miR-644a, hsa-miR-548w, hsa-miR-18b-5p, hsa-miR-302d-3p, hsa-miR-224-3p, hsa-miR-132-3p, hsa-miR-4282, hsa-miR-543, hsa-miR-20a-3p, hsa-miR-130a-3p, hsa-miR-520d-3p, hsa-miR-625-3p, hsa-miR-93-3p, hsa-miR-1178-3p, hsa-miR-96-3p, hsa-miR-802, hsa-miR-1910-5p, hsa-miR-302b-3p, hsa-miR-335-3p,
hsa-miR-150-3p, hsa-miR-369-3p, hsa-miR-524-3p, hsa-miR-148b-3p, hsa-miR-362-3p, hsa-miR-17-3p, hsa-miR-539-5p, hsa-miR-193a-3p, hsa-miR-146b-5p, hsa-miR-532-3p, hsa-miR-5688, hsa-miR-570-3p, hsa-miR-1271-5p, hsa-miR-590-3p, hsa-miR-507, hsa-miR-371a-3p, hsa-miR-3128, hsa-miR-557, hsa-miR-1305, hsa-miR-3065-3p, hsa-miR-4288, hsa-miR-34a-3p, hsa-miR-548f-3p, hsa-miR-548l, hsa-miR-149-3p,
hsa-miR-9-3p, hsa-miR-200b-5p, hsa-miR-216a-3p, hsa-miR-4325, hsa-miR-302e, hsa-miR-548k, hsa-miR-548a-3p, hsa-miR-513a-3p, hsa-miR-511-5p, hsa-miR-301b-3p, hsa-miR-212-3p, hsa-miR-1294, hsa-miR-621, hsa-miR-450a-1-3p, hsa-miR-330-3p, hsa-miR-146a-3p, hsa-miR-145-3p, hsa-miR-373-3p, hsa-miR-4263, hsa-miR-548e-3p, hsa-miR-545-3p, hsa-miR-3163, hsa-miR-217-5p, hsa-miR-581, hsa-miR-151a-3p,
hsa-miR-190b-5p, hsa-miR-144-3p, hsa-miR-548c-3p, hsa-miR-3189-3p, hsa-miR-4328, hsa-miR-551b-3p, hsa-miR-4735-5p, hsa-miR-520d-5p, hsa-miR-7-1-3p, hsa-miR-143-3p, hsa-miR-195-3p, hsa-miR-124-3p, hsa-miR-3174, hsa-miR-4295, hsa-miR-215-5p, hsa-miR-1267, hsa-miR-323b-3p, hsa-miR-5590-3p, hsa-miR-194-5p, hsa-miR-606, hsa-miR-29b-2-5p, hsa-miR-208b-3p, hsa-miR-153-3p, hsa-miR-653-5p, hsa-miR-4262,
hsa-miR-3148, hsa-miR-548n, hsa-miR-3121-3p, hsa-miR-1322, hsa-miR-412-3p, hsa-miR-520c-3p, hsa-miR-3120-3p, hsa-miR-203a-3p, hsa-miR-592, hsa-miR-1226-3p, hsa-miR-302c-3p, hsa-miR-607, hsa-miR-497-3p, hsa-miR-222-3p, hsa-miR-299-3p, hsa-miR-655-3p, hsa-miR-183-3p, hsa-miR-499a-3p, hsa-miR-106b-3p, hsa-miR-142-3p, hsa-miR-3133, hsa-miR-454-3p, hsa-miR-493-5p, hsa-miR-516b-3p, hsa-miR-548p,
hsa-miR-3202, hsa-miR-409-3p, hsa-miR-1302, hsa-miR-15a-3p, hsa-miR-501-3p, hsa-miR-429, hsa-miR-31-5p, hsa-miR-2278, hsa-miR-1263, hsa-miR-425-3p, hsa-miR-6088, hsa-miR-506-3p, hsa-miR-219a-5p, hsa-miR-18a-3p, hsa-miR-141-3p, hsa-miR-3681-3p, hsa-miR-3115, hsa-miR-548m, hsa-miR-21-3p, hsa-miR-582-3p, hsa-miR-33a-3p, hsa-miR-520h, hsa-miR-331-3p, hsa-miR-516a-3p, hsa-miR-367-3p,
hsa-miR-616-3p, hsa-miR-509-3p, hsa-miR-212-5p, hsa-miR-632, hsa-miR-192-3p, hsa-miR-219a-1-3p, hsa-miR-1248, hsa-miR-98-5p, hsa-miR-548x-3p, hsa-miR-199a-3p, hsa-miR-4316, hsa-miR-550a-3p, hsa-miR-2276-3p, hsa-miR-379-3p, hsa-miR-182-3p, hsa-miR-19a-3p, hsa-miR-5195-3p, hsa-miR-32-3p, hsa-miR-33b-3p, hsa-miR-208a-3p, hsa-miR-548b-3p, hsa-miR-4256, hsa-miR-4307, hsa-miR-202-3p, hsa-miR-6838-5p,
hsa-miR-19b-1-5p, hsa-miR-633, hsa-miR-382-5p, hsa-miR-200b-3p, hsa-miR-26b-3p, hsa-miR-4253, hsa-miR-155-3p, hsa-miR-1-3p, hsa-miR-15b-3p, hsa-miR-548h-5p, hsa-miR-520e-3p, hsa-miR-1299, hsa-miR-381-3p, hsa-miR-30d-3p, hsa-miR-138-2-3p, hsa-miR-433-3p, hsa-miR-4276, hsa-miR-548a-5p, hsa-miR-410-3p, hsa-miR-559, hsa-miR-200a-3p, hsa-miR-628-3p, hsa-miR-139-3p, hsa-miR-569, hsa-miR-3136-5p,
hsa-miR-101-3p, hsa-miR-579-3p, hsa-miR-449b-3p, hsa-miR-641, hsa-miR-659-3p, hsa-miR-548j-5p, hsa-miR-1290, hsa-miR-4261, hsa-miR-129-5p, hsa-miR-3171, hsa-miR-548d-3p, hsa-miR-613, hsa-miR-554, hsa-miR-302a-3p, hsa-miR-30a-3p, hsa-miR-767-3p, hsa-miR-646, hsa-miR-323a-3p, hsa-miR-450b-3p, hsa-miR-4304, hsa-miR-16-1-3p, hsa-miR-30e-3p, hsa-miR-656-3p, hsa-miR-29a-3p, hsa-miR-6835-3p,
hsa-miR-1252-5p, hsa-miR-4306, hsa-miR-219a-2-3p, hsa-miR-19b-2-5p, hsa-miR-224-5p, hsa-miR-4298, hsa-miR-340-3p, hsa-miR-409-5p, hsa-miR-500a-3p, hsa-miR-199b-3p, hsa-miR-200a-5p, hsa-miR-622, hsa-miR-519d-3p, hsa-miR-495-3p, hsa-miR-340-5p, hsa-miR-424-3p, hsa-miR-3143, hsa-miR-29c-3p, hsa-miR-190a-5p, hsa-miR-129-2-3p, hsa-miR-4770, hsa-miR-3185, hsa-miR-200c-3p, hsa-miR-188-3p, hsa-miR-106a-3p,
hsa-miR-4269, hsa-miR-7-2-3p, hsa-miR-301a-3p, hsa-miR-548o-3p, hsa-miR-20b-3p, hsa-miR-221-3p, hsa-miR-508-3p, hsa-miR-514b-3p, hsa-miR-376a-3p, hsa-miR-1244, hsa-miR-548i, hsa-miR-4275, hsa-miR-421, hsa-miR-526b-3p, hsa-miR-214-3p, hsa-miR-520f-3p, hsa-miR-758-3p, hsa-miR-548t-5p, hsa-miR-185-3p, hsa-miR-1914-3p, hsa-miR-206, hsa-miR-137-3p, hsa-miR-218-1-3p
